cotranslational protein targeting to membrane
Mus musculus, Gene Ontology annotations

The targeting of proteins to a membrane that occurs during translation. The transport of most secretory proteins, particularly those with more than 100 amino acids, into the endoplasmic reticulum lumen occurs in this manner, as does the import of some proteins into mitochondria.

Identifier: GO:0006613
Synonyms: cotranslational membrane targeting; cotranslational protein membrane targeting; cotranslational protein-membrane targeting
Parent terms: is a protein targeting to membrane
Child terms with annotated genes: SRP-dependent cotranslational protein targeting to membrane (35)
Aspect: biological process
Evidence codes: IDA direct assay; IEA electronic annotation; ISO sequence orthology; ISS sequence or structural similarity

Genes annotated directly (3):
- Arl6ip1 (ADP-ribosylation factor-like 6 interacting protein 1): acts upstream of or within, IDA PMID:10508919
- Tram1 (translocating chain-associating membrane protein 1): involved in, ISS; IEA; ISO
- Sec61a1 (SEC61 translocon subunit alpha 1): involved in, ISS; IEA; ISO

Further genes annotated to more specific terms (33):
- Gm22876
- Gm25735
- Gm25687
- Srp72 (signal recognition particle 72)
- Srp68 (signal recognition particle 68)
- Zfand2b (zinc finger, AN1 type domain 2B)
- Sec61a2 (SEC61 translocon subunit alpha 2)
- Gm22567
- Gm22701
- Gm25072
- Gm25574
- Sec61b (SEC61 translocon subunit beta)
- Sec63 (SEC63 homolog, protein translocation regulator)
- Tram2 (translocating chain-associating membrane protein 2)
- Gm26461
- Srp9 (signal recognition particle 9)
- Gm24576 (predicted gene, 24576)
- Gm23153
- Srpra (signal recognition particle receptor alpha)
- Tram1l1 (translocation associated membrane protein 1-like 1)
- Gm24105 (predicted gene, 24105)
- Rn7s6 (7S RNA 6)
- Gm24514
- Sec61g (SEC61 translocon subunit gamma)
- Srp54c (signal recognition particle 54C)
- Gm24812
- Gm22649
- Srp54a (signal recognition particle 54A)
- Srp19 (signal recognition particle 19)
- Srprb (signal recognition particle receptor, B subunit)
- Srp14 (signal recognition particle 14)
- Gm24809
- Ssr3 (signal sequence receptor, gamma)
